Disease: orofaciodigital syndrome I
Species: Danio rerio
Database: Alliance of Genome Resources disease annotations
Description: An orofaciodigital syndrome that is characterized by malformations of the face, oral cavity, and digits, has material basis in X-linked dominant inheritance of the OFD1 gene with lethality in males and is associated with polycystic kidney disease.
Identifier: DOID:0060316
Synonyms: OFD1; OFDS I; oral-facial-digital syndrome, type 1; oral facial digital syndrome, type I; orofaciodigital syndrome 1; orofaciodigital syndrome type1
Parent terms: is a X-linked dominant disease; is a orofaciodigital syndrome
Evidence codes: IEA electronic annotation

Associated genes (1):
- ofd1 (OFD1 centriole and centriolar satellite protein): implicated via orthology, IEA based on OFD1 (Hsa), Ofd1 (Mmu)
